ZNF775 (zinc finger protein 775)
Homo sapiens, ChEA3 tissue library, brain

Content: genes co-expressed with the factor in samples of this tissue

Co-expressed genes (300):
SBF1, MAZ, APC2, SPSB3, PCBP4, CNTFR, IRF2BP1, FSCN1, RAB1B, FASN, TMEM252, TMEM132A, DVL1, PRRC2A, SEMA6C, BTBD2, NDST1, LLGL1, B4GALNT4, ATXN2L, SREBF2, BSG, UBA1, DEF8, APLP1,
LRRC4B, TTYH3, GDI1, SCAF1, ATP6AP1, STRN4, GAA, EEF2, CADM4, RAB11B, INTS1, PRKCSH, TRIM28, EVI5L, XAB2, CLIP2, CLPTM1, RP1-172B20.6, RP11-175B9.2, PLPPR2, ARHGAP33, GPS1, TESK1, NACAD, CNIH2,
USP20, GPSM1, ZMIZ2, GNB1, CELSR3, SUN2, CELF3, ZNF358, GPBAR1, PLPPR3, MLF2, PLXNB1, ACAP3, RUSF1, TUBB3, USF2, CACNG7, GNAS, ATN1, TMEM259, RNF44, PRR36, CELSR2, ANAPC2, SLC22A17,
IGLON5, BAG6, MGRN1, FADS2, TELO2, CAMSAP3, FKBP8, RAI1, TNPO2, TAFAZZIN, PALM, CTXN1, RTL8C, RP11-323A7.1, SCAP, GRK2, COPE, GRINA, NUMA1, DUSP8, PCSK1N, DDR1, GPAA1, EFNA2, ZNF865,
PLD3, MEGF8, TUBB2A, NYAP1, DGCR2, CNTN2, STARD3, CTIF, NLGN2, RUSC2, CDH24, POLR2A, L1CAM, AKT1, ATP6V0E2, AGRN, SAMD14, GBA2, ARHGDIA, SLC25A31, TSSK5P, HDAC5, CIC, MBOAT7, RASL12,
TUBB2B, TSC22D4, FBXW5, CAPN1, ADGRB2, GSK3A, RCC2P7, PTPRS, MAPK8IP1, PTOV1, ARFGAP1, PPP1R14A, ZC3H3, REEP2, GPC1, PODXL2, VPS51, SCRT1, TBC1D9B, PNPLA6, EVL, TMEM94, PPP2R1A, MAP2K2, MARCKSL1,
PDZD4, U2AF2, AGAP3, STMN3, SGTA, DMPK, CACNA1H, RPS20P1, SCRIB, NECTIN1, FGFR3, H1-0, IGSF8, TLE5, NPDC1, CRAT, ATXN7L3, DPYSL4, MAF1, ARF5, GNB2, CLCN7, RFNG, CHERP, TRIM3,
PTPA, PRRC2B, PSAP, ACTR1B, GRAMD1A, TNRC18, PACS2, ZC3H7B, GIT1, SLC9A3, PFKL, USP19, SHC2, KLC2, AJM1, SF1, FLOT1, CD81, MAST2, CPSF1, PLXNA1, DAPK3, MAP1LC3A, GNAI2, PRR12,
MARK2, TUBGCP6, RAB5C, TMEM151A, MTSS2, SNN, PKN1, USP5, RALGDS, SF3A2, DPP7, RAB11FIP3, TAOK2, ULK1, SLC35E2B, APBB1, DBN1, FASTK, LRP3, MLLT1, CKB, BOK, ARF1, CAPNS1, TRAPPC1,
NRXN2, ABHD8, LMTK3, CDC42EP1, BRSK1, TMEM240, ROGDI, ADGRL1, PITPNM1, ARHGEF2, TMEM129, SPNS2, HIP1R, FZR1, CRB2, HNRNPL, ITM2C, PSMD3, STMN4, PLCG1, C14orf132, MIB2, HDAC10, MAP1S, KLHDC3,
ACTL6B, BIN1, GPC2, ATP13A2, GRIK5, PPP2R5B, TMCC2, PER1, PILRB, VWA1, SLC6A8, MAPK8IP3, RNF187, FBRS, WBP2, PNMA1, USP11, NCOR2, RP1-253B10.2, WDR6, DAB2IP, B4GALNT1, PKD1P1, ZFYVE27, SNRNP70,
PPP6R1, RABAC1, BCAR1, FAM131B, HGS, SNTA1, ANKRD65, DPYSL5, CDK16, MXD4, ACTR1A, GNA11, MAP3K10, TMEM59L, ATP6V0C, LIMK1, IP6K1, RHOT2, CDK5R1, NUCB1, SEMA3B, KIFC2, CCAR2, ZNF736P1Y, BCR
